Organism: Xenopus tropicalis
Source: Alliance of Genome Resources disease annotations
Evidence codes: IEA electronic annotation

Associated genes (38):
- cyp7a1 (cytochrome P450 family 7 subfamily A member 1): marker via orthology, IEA based on Cyp7a1 (Rno)
- vwf (von Willebrand factor): marker via orthology, IEA based on VWF (Hsa) | implicated via orthology, IEA based on VWF (Hsa)
- LOC100486737 (NACHT, LRR and PYD domains-containing protein 4): marker via orthology, IEA based on Nlrp3 (Rno)
- app (amyloid beta precursor protein): marker via orthology, IEA based on App (Rno)
- LOC105946710 (C-C motif chemokine 4 homolog): marker via orthology, IEA based on CCL3 (Hsa)
- ppara (peroxisome proliferator activated receptor alpha): marker via orthology, IEA based on Ppara (Rno)
- tnf (tumor necrosis factor): marker via orthology, IEA based on Tnf (Rno)
- ccl4 (C-C motif chemokine ligand 4): marker via orthology, IEA based on CCL3 (Hsa)
- LOC100496716 (interleukin-18): marker via orthology, IEA based on IL18 (Hsa)
- col1a1 (collagen, type I, alpha 1): marker via orthology, IEA based on COL1A1 (Hsa)
- lrp1 (LDL receptor related protein 1): marker via orthology, IEA based on Lrp1 (Rno)
- agt (angiotensinogen): marker via orthology, IEA based on AGT (Hsa)
- nr1h4 (nuclear receptor subfamily 1 group H member 4): marker via orthology, IEA based on Nr1h4 (Rno)
- cpt1a (carnitine palmitoyltransferase 1A): marker via orthology, IEA based on Cpt1a (Rno)
- alb (albumin): marker via orthology, IEA based on ALB (Hsa)
- ddr1 (discoidin domain receptor tyrosine kinase 1): marker via orthology, IEA based on DDR1 (Hsa)
- il6 (interleukin 6): marker via orthology, IEA based on Il6 (Rno)
- il18 (interleukin 18 gene 1): marker via orthology, IEA based on IL18 (Hsa)
- fas (Fas cell surface death receptor): marker via orthology, IEA based on Fas (Rno)
- ccl5 (chemokine (C-C motif) ligand 5): marker via orthology, IEA based on Ccl5 (Rno)
- nlrp3l (NACHT, LRR and PYD domains-containing protein 3 like): marker via orthology, IEA based on Nlrp3 (Rno)
- slc10a1 (solute carrier family 10 (sodium/bile acid cotransporter), member 1): marker via orthology, IEA based on Slc10a1 (Rno)
- nqo1 (NAD(P)H dehydrogenase, quinone 1): marker via orthology, IEA based on NQO1 (Hsa)
- nfkb1 (nuclear factor of kappa light polypeptide gene enhancer in B-cells 1): marker via orthology, IEA based on Nfkb1 (Rno)
- LOC100494903 (intercellular adhesion molecule 5): marker via orthology, IEA based on ICAM1 (Hsa)
- abcb11.2 (ATP binding cassette subfamily B member 11, gene 2): marker via orthology, IEA based on Abcb11 (Rno)
- LOC100491706 (NACHT, LRR and PYD domains-containing protein 14): marker via orthology, IEA based on Nlrp3 (Rno)
- sell (selectin L): marker via orthology, IEA based on Sell (Rno)
- LOC108644478 (NACHT, LRR and PYD domains-containing protein 14): marker via orthology, IEA based on Nlrp3 (Rno)
- LOC100493406 (NACHT, LRR and PYD domains-containing protein 12): marker via orthology, IEA based on Nlrp3 (Rno)
- ahr (aryl hydrocarbon receptor): marker via orthology, IEA based on AHR (Hsa)
- nlrp12 (NACHT, LRR and PYD domains-containing protein 12): marker via orthology, IEA based on Nlrp3 (Rno)
- srebf1 (sterol regulatory element binding transcription factor 1): marker via orthology, IEA based on Srebf1 (Rno)
- nr0b2 (nuclear receptor subfamily 0 group B member 2): marker via orthology, IEA based on Nr0b2 (Rno)
- fgf19 (fibroblast growth factor 19): marker via orthology, IEA based on Fgf19 (Rno)
- akt1 (AKT serine/threonine kinase 1): marker via orthology, IEA based on AKT1 (Hsa)
- LOC100494743 (intercellular adhesion molecule 5): marker via orthology, IEA based on ICAM1 (Hsa)
- nfkbia (NFKB inhibitor alpha): marker via orthology, IEA based on Nfkbia (Rno)

Disease: alcoholic hepatitis
INFLAMMATION of the LIVER due to ALCOHOL ABUSE. It is characterized by NECROSIS of HEPATOCYTES, infiltration by NEUTROPHILS, and deposit of MALLORY BODIES. Depending on its severity, the inflammatory lesion may be reversible or progress to LIVER CIRRHOSIS.
Identifier: DOID:12351
Synonyms: acute alcoholic hepatitis; acute alcoholic liver disease; chronic alcoholic hepatitis
Parent terms: is a alcohol-associated liver disease; is a hepatitis
